Organism: Mus musculus
Source: miEAA, NPInter mature

microRNAs (12):
- mmu-miR-125b-2-3p
- mmu-miR-1953
- mmu-miR-224-5p
- mmu-miR-30c-1-3p
- mmu-miR-30c-2-3p
- mmu-miR-329-3p
- mmu-miR-362-3p
- mmu-miR-383-5p
- mmu-miR-615-3p
- mmu-miR-674-3p
- mmu-miR-702-3p
- mmu-miR-883b-3p

microRNA set: Cdkn1a
